Regulator (lncRNA or gene): SUMO1P5 (SUMO1 pseudogene 5)
Species: Homo sapiens
Database: LncTarD

Positively regulated targets (1):
- CCND1 (cyclin D1): Malignant glioma, interact with mRNA, cell proliferation(+);cell invasion(+);cell migration(+);tumor growth(+);WNT/beta-catenin signaling pathway(+); PMID 33015800
